Organism: Homo sapiens
Source: DisGeNET, all sources
Class: Disease or Syndrome

Score 0.3 or more (1):
LMNB1

Score below 0.1, mostly text-mined (8):
- CALM1 (calmodulin 1)
- CALM2 (calmodulin 2)
- CALM3 (calmodulin 3)
- KRIT1 (KRIT1 ankyrin repeat containing)
- NCAM1 (neural cell adhesion molecule 1)
- POU2F1 (POU class 2 homeobox 1)
- SLC22A1 (solute carrier family 22 member 1)
- CAMKMT (calmodulin-lysine N-methyltransferase)

Disease: Adult onset autosomal dominant leukodystrophy
UMLS: C3164344
